Organism: Homo sapiens
Source: GenCC gene-disease validity submissions

Genes (1):
- CACNA2D4 (calcium voltage-gated channel auxiliary subunit alpha2delta 4): limited (unknown, Labcorp Genetics (formerly Invitae)) PMID:16877424 PMID:17033974; moderate (autosomal recessive, Laboratory for Molecular Medicine); strong (autosomal recessive, G2P) PMID:17033974 PMID:26560832

Disease: retinal cone dystrophy 4
Identifier: MONDO:0012507
